# ZNF101 (zinc finger protein 101)

Organism: Homo sapiens
Source: ChEA3 tissue library, breast
Content: genes co-expressed with the factor in samples of this tissue

Co-expressed genes (300):
ZNF382, ZNF44, RRN3P1, ZNF529, GABRG3, FLVCR1, RP11-34P1.1, RP11-381O7.3, MTND1P10, DDX50P1, RP11-762H8.2, OR7D2, ODAD1, RP11-113C12.4, MTND4P30, NOL9, ZMYM6, THOC5, FAM131A, HIGD2B, PINLYP, RP11-382D8.5, CFAP299, RINL, SEC14L3,
POLN, TBC1D29P, CTD-2521M24.4, ZNF233, OR4C9P, C12orf56, RPH3A, RPL5P19, AMER2, CALN1, LAMTOR3P2, PTGES3L, LILRA2, FAM163A, ZNF548, RP11-552E4.3, CCDC163, CCR4, RP11-281O15.5, AGGF1P8, RP11-23E10.4, AGGF1P7, ARL4AP1, RP11-368M16.8, OR2A14,
FDXACB1, RP11-756D7.1, LRRC2, NXT1P1, RP11-655B23.1, VSIG1, RNASE11, MTND2P3, RAD51D, RP11-79J24.1, RP11-444B24.2, HSP90AA5P, RP11-1324A7.2, RP11-667K14.8, CEP41, RP11-126O22.6, TRAV8-3, AC129778.2, ATP1B3P1, IDO2, SUCLG2P2, FAUP2, RP11-74M13.5, PMS2P11, RP11-262M14.2,
RPS27AP14, LSM3P4, RIMS1, MAP3K15, FAM27D1, CTD-3214H19.12, ZNF663P, PLEKHA3P1, DEFB108B, PPP6R2P1, RBMXL1, RBMXP1, RBM48, C17orf75, SLC51A, CA5A, TCF23, GPR75, TOX4P1, LRRIQ1, RP11-271K11.1, TMEM116, AC105443.2, ZNF445, ZNF99,
RP1-15D7.1, SMAD2, CHST12, OR2A25, MTO1, PECR, GYPE, ACTBP12, OR4A49P, RP11-390M11.1, BNIP3P28, AGGF1P4, PLA2G2C, SLC25A34, RPS6KA5, SCLY, DAPK2, ZNF383, CTD-2014N11.1, CCNB3P1, CYP3A43, SLC9A4, ZNF549, RP11-382D8.3, AGGF1P5,
KRT8P17, ARHGDIG, HLA-T, BTBD6P1, ZNF724, CASP16P, C2orf92, VSTM4, ZNF430, UBE2Q2P2, ZNF506, XRRA1, GFRAL, RP11-129H15.4, COPS7B, CTC-281F24.3, HAVCR1, MAPKAPK5, PSMD11, CARMIL3, RPL23AP87, CFAP107, MORN3, USP11, ABCB9,
SLC7A14, KCTD19, CTD-3222D19.2, SAG, PIGP, NANOG, ELMOD1, EBLN2, PSMA6P1, FBXO48, SPACA6, PRKD2, IGHV3-35, ZNF568, ZNF556, KDM2B, SNX29P2, KRTAP9-6, RP11-468E2.4, ZNF554, CATSPER2P1, CYB561A3, ABHD18, ANKRD45, CCDC32,
ZNF8, DUSP28, FBXW4P1, LRMDA, TEX13A, SUPT20HL2, ZNF154, RP11-339B9.1, RASGRP3, PSAT1P2, HINFP, SETD1A, RP11-182N22.7, GPAA1P2, ZNF793, ZNF716, DNAH7, ZNF665, CH17-60O17.11, IGHVII-44-2D, NOS2P3, MTCO1P25, KRT84, ZNF850, BMS1P17,
LRRC74BNL, NBPF17P, SYT5, GDPD4, ZNF726, SACK1C, ZNF674, SPMIP8, PIWIL3, NLRP12, CD180, PRMT1P1, KCNV1, FAUP1, ZNF283, AGBL4, AC131097.4, F2RL3, HSFY1, LRRC57, XYLB, TMEM266, ZNF396, RP11-111M22.2, PABPC1P11,
DRAXIN, FOXL2NB, RP11-58E21.1, SLC35E3, ANXA13, NFATC3, RP11-15G8.1, ASPA, HSP90AB7P, CCDC38, TYW5, ZKSCAN3, ATP1A4, AC083899.1, RP11-213G2.5, ZNF566, AP4S1, OAZ3, APBA3, NANOGNB, ZNF17, GABPB2, RPGRIP1L, NPFFR1, BCL2L14,
UBXN2A, GTF2IRD2, PRAM1, DHODH, RPL7P56, MANSC1, ASB18, LRRC19, CNR2, IGHVII-20-3, MYT1L, RP11-33O4.2, CYP17A1, CATSPERG, CHRM5, KCNJ14, SPACA9, MDS2, KIF6, ZNF766, SPINK1, PSPN, ABRAXAS1, ZNF677, ZNF844,
RP11-346I3.2, NME6, NKAP, C5AR2, CRIPTO3, APBA2, CYB5R5, RP11-266I3.1, TVP23C, S1PR4, SMIM21, ZIM3, ZNF490, DAND5, PLCXD1, MPLKIP, OR2A12, ART4, FGF13, NIBAN3, SIGLEC8, METTL2B, P2RX4, TRMT9B, ZNF891
